# antigen processing and presentation of endogenous peptide antigen via MHC class Ib

Organism: Mus musculus
Source: miEAA, miRPathDB GO Biological process mature

microRNAs (19):
mmu-miR-1224-5p mmu-miR-1960 mmu-miR-1968-5p mmu-miR-291a-5p mmu-miR-291b-5p mmu-miR-3058-5p mmu-miR-3074-1-3p mmu-miR-3077-3p mmu-miR-328-3p mmu-miR-331-3p mmu-miR-335-5p mmu-miR-3475-3p mmu-miR-378a-3p mmu-miR-409-3p mmu-miR-486a-5p mmu-miR-486b-5p mmu-miR-493-3p mmu-miR-5133 mmu-miR-673-3p
